# Acyl-CoA dehydrogenase 9 deficiency ORPHA:99901

Organism: Homo sapiens
Source: Enrichr library Orphanet Augmented 2021
Set type: genes associated with a disease
Resource: http://www.orphadata.org/

Genes (101):
USP5, AHCY, NUP85, NUP188, NOC2L, GEMIN4, LETM1, FASTKD4, ABCF2, COG4, HARS2, PMPCA, AAAS, RRP9, FARSA, MECR, SLC39A7, APEH, MYBBP1A, PPP5C, IPPK, IARS2, TUFM, FTSJ3, HMGXB3,
MKS1, DDX31, DHX16, METTL13, POLD2, SMPD4, WDR46, ERI3, SND1, CYC1, PES1, MAN1B1, ELAC2, CLUH, DNAAF5, PSMC3, BOP1, ERAL1, LARS2, COPG1, EIF2B5, IPO4, LONP1, BYSL, GCN1,
SARS2, DOLK, PRPF19, ABCF3, NAT10, AARS2, LAS1L, ATAD3A, DDX56, TRAP1, ACAD9, MOGS, VARS1, WDR5, ADAM15, RTEL1, FH, IMPDH2, NDUFV1, HGH1, COQ9, RECQL4, PRPF6, SSRP1, SLC25A10,
TUBG1, NSUN2, PRPF31, EIF3C, PRMT5, IFRD2, PSMD3, TMX2, MIPEP, POLDIP2, DNAJC11, JMJD4, GSS, EIF3B, BCS1L, NOL6, VPS52, MSTO1, GTF2H4, AAMP, BCAT2, EIF4G1, RCC1L, MRPL24, DDX23,
PDCD11
